Human papillomavirus type 112 E2 protein (gene: E2)
Homo sapiens, Enrichr library Virus-Host PPI P-HIPSTer 2020

Set type: human proteins that interact, or are predicted to interact, with a virus or viral protein
Resource: http://phipster.org/

Genes (91):
- VCP (valosin containing protein)
- LILRB1 (leukocyte immunoglobulin like receptor B1)
- UBD (ubiquitin like modifier D)
- CD8A (CD8 subunit alpha)
- PABPC1 (poly(A) binding protein cytoplasmic 1)
- SRC (SRC proto-oncogene, non-receptor tyrosine kinase)
- RPS20 (ribosomal protein S20)
- SUMO2 (small ubiquitin like modifier 2)
- SUMO1 (small ubiquitin like modifier 1)
- CTNNB1 (catenin beta 1)
- ATM (ATM serine/threonine kinase)
- MSN (moesin)
- B2M (beta-2-microglobulin)
- WASF1 (WASP family member 1)
- YWHAB (tyrosine 3-monooxygenase/tryptophan 5-monooxygenase activation protein beta)
- SYNCRIP (synaptotagmin binding cytoplasmic RNA interacting protein)
- PABPC4 (poly(A) binding protein cytoplasmic 4)
- VARS1 (valyl-tRNA synthetase 1)
- YWHAG (tyrosine 3-monooxygenase/tryptophan 5-monooxygenase activation protein gamma)
- YWHAE (tyrosine 3-monooxygenase/tryptophan 5-monooxygenase activation protein epsilon)
- ENAH (ENAH actin regulator)
- HNRNPR (heterogeneous nuclear ribonucleoprotein R)
- PTBP3 (polypyrimidine tract binding protein 3)
- BAG3 (BAG cochaperone 3)
- NUCLEOLIN (nucleolin multifunctional protein)
- DAAM1 (dishevelled associated activator of morphogenesis 1)
- HSP90AA1 (heat shock protein 90 alpha family class A member 1)
- TRMT2A (tRNA methyltransferase 2A)
- YWHAQ (tyrosine 3-monooxygenase/tryptophan 5-monooxygenase activation protein theta)
- DIAPH1 (diaphanous related formin 1)
- SFN (stratifin)
- HNRNPA1 (heterogeneous nuclear ribonucleoprotein A1)
- GRB2 (growth factor receptor bound protein 2)
- ARHGEF4 (Rho guanine nucleotide exchange factor 4)
- VCAM1 (vascular cell adhesion molecule 1)
- SRSF2 (serine and arginine rich splicing factor 2)
- BRCA1 (BRCA1 DNA repair associated)
- TRIB3 (tribbles pseudokinase 3)
- ESR1 (estrogen receptor 1)
- EZR (ezrin)
- SRSF1 (serine and arginine rich splicing factor 1)
- HNRNPA0 (heterogeneous nuclear ribonucleoprotein A0)
- APP (amyloid beta precursor protein)
- FMNL1 (formin like 1)
- FASLG (Fas ligand)
- ARHGEF11 (Rho guanine nucleotide exchange factor 11)
- EIF3G (eukaryotic translation initiation factor 3 subunit G)
- PTBP1 (polypyrimidine tract binding protein 1)
- RBM10 (RNA binding motif protein 10)
- PDE4D (phosphodiesterase 4D)
- HNRNPA2B1 (heterogeneous nuclear ribonucleoprotein A2/B1)
- SYVN1 (synoviolin 1)
- MATR3 (matrin 3)
- RPL24 (ribosomal protein L24)
- EEF1D (eukaryotic translation elongation factor 1 delta)
- NPM1 (nucleophosmin 1)
- YWHAZ (tyrosine 3-monooxygenase/tryptophan 5-monooxygenase activation protein zeta)
- U2AF2 (U2 small nuclear RNA auxiliary factor 2)
- TP53 (tumor protein p53)
- CDK2 (cyclin dependent kinase 2)
- FN1 (fibronectin 1)
- HNRNPA3 (heterogeneous nuclear ribonucleoprotein A3)
- EFTUD2 (elongation factor Tu GTP binding domain containing 2)
- BRD4 (bromodomain containing 4)
- TIAL1 (TIA1 cytotoxic granule associated RNA binding protein like 1)
- SRSF3 (serine and arginine rich splicing factor 3)
- HNRNPH2 (heterogeneous nuclear ribonucleoprotein H2)
- YWHAH (tyrosine 3-monooxygenase/tryptophan 5-monooxygenase activation protein eta)
- SRPK2 (SRSF protein kinase 2)
- RBM14 (RNA binding motif protein 14)
- HSPA5 (heat shock protein family A (Hsp70) member 5)
- EGFR (epidermal growth factor receptor)
- SPEN (spen family transcriptional repressor)
- EP300 (EP300 lysine acetyltransferase)
- TTN (titin)
- PFAS (phosphoribosylformylglycinamidine synthase)
- YLPM1 (YLP motif containing 1)
- ELAVL1 (ELAV like RNA binding protein 1)
- RAD23B (RAD23 nucleotide excision repair protein B)
- STAT1 (signal transducer and activator of transcription 1)
- TARS1 (threonyl-tRNA synthetase 1)
- STAT3 (signal transducer and activator of transcription 3)
- TUBA1B (tubulin alpha 1b)
- LRRK2 (leucine rich repeat kinase 2)
- EVL (Enah/Vasp-like)
- GSK3B (glycogen synthase kinase 3 beta)
- TRIM28 (tripartite motif containing 28)
- SFPQ (splicing factor proline and glutamine rich)
- EWSR1 (EWS RNA binding protein 1)
- CSNK2A1 (casein kinase 2 alpha 1)
- DAZAP1 (DAZ associated protein 1)
